developmental and epileptic encephalopathy 115
Saccharomyces cerevisiae S288C, Alliance of Genome Resources disease annotations

A developmental and epileptic encephalopathy that is characterized by severe developmental delay and epileptic encephalopathy, massive reduction of white matter, hypo-/aplasia of the corpus callosum, neurodevelopmental arrest, and early death and that has material basis in homozygous or compound heterozygous mutation in the SNF8 gene on chromosome 17q21.

Identifier: DOID:0051087
Synonyms: DEE115
Parent terms: is a autosomal recessive disease; is a developmental and epileptic encephalopathy
Evidence codes: IEA electronic annotation

Associated genes (1):
- SNF8 (ESCRT-II subunit protein SNF8): implicated via orthology, IEA based on SNF8 (Hsa)
